Organism: Homo sapiens
Source: miEAA, NPInter mature

microRNAs (9):
- hsa-miR-485-3p
- hsa-miR-193b-3p
- hsa-miR-30b-3p
- hsa-miR-193a-3p
- hsa-miR-30a-3p
- hsa-miR-30e-3p
- hsa-miR-30c-1-3p
- hsa-miR-30d-3p
- hsa-miR-6884-5p

microRNA set: PLXNC1
